Gene set: FOXO-mediated Transcription R-HSA-9614085
Species: Homo sapiens
Database: Enrichr library Reactome 2022
Set type: genes taking part in a curated pathway
Resource: https://reactome.org/download-data

Genes (65):
- BCL6 (BCL6 transcription repressor)
- REXO2 (RNA exonuclease 2)
- PCK1 (phosphoenolpyruvate carboxykinase 1)
- CCNG2 (cyclin G2)
- YWHAQ (tyrosine 3-monooxygenase/tryptophan 5-monooxygenase activation protein theta)
- FOXO3 (forkhead box O3)
- FOXG1 (forkhead box G1)
- SIRT1 (sirtuin 1)
- ABCA6 (ATP binding cassette subfamily A member 6)
- FASLG (Fas ligand)
- HDAC2 (histone deacetylase 2)
- HDAC1 (histone deacetylase 1)
- MSTN (myostatin)
- CAV1 (caveolin 1)
- CDKN1A (cyclin dependent kinase inhibitor 1A)
- FOXO4 (forkhead box O4)
- TXN2 (thioredoxin 2)
- AKT1 (AKT serine/threonine kinase 1)
- MAP4K2 (mitogen-activated protein kinase kinase kinase kinase 2)
- AGRP (agouti related neuropeptide)
- ATXN3 (ataxin 3)
- BCL2L11 (BCL2 like 11)
- SREBF1 (sterol regulatory element binding transcription factor 1)
- FOXO6 (forkhead box O6)
- POMC (proopiomelanocortin)
- CDKN1B (cyclin dependent kinase inhibitor 1B)
- NR3C1 (nuclear receptor subfamily 3 group C member 1)
- FOXO1 (forkhead box O1)
- TXNIP (thioredoxin interacting protein)
- SMAD2 (SMAD family member 2)
- EP300 (EP300 lysine acetyltransferase)
- PCBP4 (poly(rC) binding protein 4)
- SMAD4 (SMAD family member 4)
- CREBBP (CREB binding lysine acetyltransferase)
- SMAD3 (SMAD family member 3)
- YWHAZ (tyrosine 3-monooxygenase/tryptophan 5-monooxygenase activation protein zeta)
- BTG1 (BTG anti-proliferation factor 1)
- BBC3 (BCL2 binding component 3)
- SIRT3 (sirtuin 3)
- G6PC1 (glucose-6-phosphatase catalytic subunit 1)
- IGFBP1 (insulin like growth factor binding protein 1)
- NPY (neuropeptide Y)
- YWHAG (tyrosine 3-monooxygenase/tryptophan 5-monooxygenase activation protein gamma)
- STK11 (serine/threonine kinase 11)
- RETN (resistin)
- KLF4 (KLF transcription factor 4)
- RBL2 (RB transcriptional corepressor like 2)
- FBXO32 (F-box protein 32)
- PLXNA4 (plexin A4)
- PINK1 (PTEN induced kinase 1)
- GADD45A (growth arrest and DNA damage inducible alpha)
- DDIT3 (DNA damage inducible transcript 3)
- TRIM63 (tripartite motif containing 63)
- SIN3A (SIN3 transcription regulator family member A)
- PPARGC1A (PPARG coactivator 1 alpha)
- INS (insulin)
- NFYA (nuclear transcription factor Y subunit alpha)
- AKT2 (AKT serine/threonine kinase 2)
- AKT3 (AKT serine/threonine kinase 3)
- KAT2B (lysine acetyltransferase 2B)
- YWHAB (tyrosine 3-monooxygenase/tryptophan 5-monooxygenase activation protein beta)
- GLYAT (glycine-N-acyltransferase)
- NFYC (nuclear transcription factor Y subunit gamma)
- NFYB (nuclear transcription factor Y subunit beta)
- CITED2 (Cbp/p300 interacting transactivator with ED-rich tail 2)
